Organism: Rattus norvegicus
Source: Gene Ontology annotations
Aspect: biological process
Evidence codes: IEA electronic annotation

Genes annotated directly (2):
- Rfk: involved in, IEA
- Rfk-ps3: involved in, IEA

GO term: riboflavin biosynthetic process
The chemical reactions and pathways resulting in the formation of riboflavin (vitamin B2), the precursor for the coenzymes flavin mononucleotide (FMN) and flavin adenine dinucleotide (FAD).
Identifier: GO:0009231
Synonyms: riboflavin anabolism; riboflavin biosynthesis; riboflavin formation; riboflavin synthesis; vitamin B2 biosynthesis; vitamin B2 biosynthetic process
Parent terms: is a riboflavin metabolic process; is a water-soluble vitamin biosynthetic process; is a flavin-containing compound biosynthetic process
